# abnormal nuclear morphology during vegetative growth

Organism: Schizosaccharomyces pombe
Source: PomBase single-locus phenotype annotations

A physical cellular phenotype observed in the vegetative growth phase of the life cycle in which the size, shape, or structure of the nucleus is abnormal.

Genes whose perturbation gives this phenotype (19):
- rad51 (RecA family recombinase RAD51): rad51delta (deletion, microscopy) PMID:19185548
- cdc13 (G2/M B-type cyclin Cdc13): cdc13-245 (amino_acid_mutation, Not assayed or wild type, microscopy) PMID:12023299
- dre4 (splicing-associated factor Dre4): dre4-54 (partial_amino_acid_deletion, Not assayed or wild type, microscopy) PMID:15466421
- cdc18 (MCM loader): cdc18-DEAD (amino_acid_mutation, Not assayed or wild type, microscopy) PMID:11030343; cdc18-15 (amino_acid_mutation, Not assayed or wild type, microscopy) PMID:11030343; cdc18-57 (amino_acid_mutation, Not assayed or wild type, microscopy) PMID:11030343; 3 more
- ned1 (lipin, phosphatidate phosphatase Ned1): ned1-G80A (amino_acid_mutation, Not assayed or wild type, microscopy) PMID:12376568; ned1-G80R (amino_acid_mutation, Not assayed or wild type, microscopy) PMID:12376568
- orc4 (origin recognition complex subunit Orc4): orc4+ (wild_type, Overexpression, microscopy) PMID:10077566; orc4deltaN (partial_amino_acid_deletion, Overexpression, microscopy) PMID:10077566; orc4delta (deletion, microscopy) PMID:10077566
- dfp1 (Hsk1-Dfp1 kinase complex regulatory subunit Dfp1): dfp1delta::ura4+ (disruption, Null, microscopy) PMID:10409743
- prp2 (U2 small nuclear RNA auxiliary factor small subunit, U2AF-59): mis11-453 (amino_acid_mutation, Not assayed or wild type, microscopy) PMID:10923022; prp2-2 (amino_acid_mutation, Not assayed or wild type, microscopy) PMID:10923022; prp2-C387Y (amino_acid_mutation, Not assayed or wild type, microscopy) PMID:10923022
- orc1 (origin recognition complex subunit Orc1): orc1delta (deletion, microscopy) PMID:8618924; orc1delta (deletion, microscopy) PMID:8895665
- rad54 (DNA repair protein): rad54delta (deletion, microscopy) PMID:8834792
- nem1 (Nem1-Spo7 phosphatase complex catalytic subunit Nem1): nem1delta (deletion, microscopy) PMID:31015410
- mcb1 (mini-chromosome maintenance complex-binding protein mcb1): mcb1delta (deletion, microscopy) PMID:21813639; mcb1+ (wild_type, Overexpression, microscopy) PMID:21813639
- bsd1 (heavy metal ion homeostasis protein): bsd1delta (deletion, cell growth assay) PMID:39601909
- ppb1 (calcium-dependent serine/threonine protein phosphatase calcineurin catalytic subunit Ppb1): ppb1+ (wild_type, Overexpression, microscopy) PMID:7983142
- rad55 (DNA recombination mediator, RecA family ATPase Rad55/Rhp55): rad55delta (deletion, microscopy) PMID:10430583
- pol1 (DNA-directed DNA polymerase alpha catalytic subunit POL1): pol1-ts11 (amino_acid_mutation, Not assayed or wild type, microscopy) PMID:9693370; pol1-ts13 (partial_amino_acid_deletion, Not assayed or wild type, microscopy) PMID:9693370
- spp1 (DNA primase catalytic subunit Spp1): spp1-14 (unknown, Not assayed or wild type, microscopy) PMID:11160827; spp1-4 (unknown, Not assayed or wild type, microscopy) PMID:11160827; spp1-21 (unknown, Not assayed or wild type, microscopy) PMID:11160827
- rpa2 (DNA-directed RNA polymerase I core subunit Rpa2): rpa2-G1143D (amino_acid_mutation, Not assayed or wild type, microscopy) PMID:35783577
- spo14 (GDP/GTP exchange factor Spo14): spo14-7 (amino_acid_mutation, Not assayed or wild type, microscopy) PMID:12631727

Further genes annotated to more specific terms (100):
- ade10 (bifunctional IMP cyclohydrolase/phosphoribosylaminoimidazolecarboxamideformyltransferase)
- ade4 (amidophosphoribosyltransferase Ade4)
- ade5 (phosphoribosylglycinamide formyltransferase)
- ade6 (phosphoribosylaminoimidazole carboxylase Ade6)
- ade7 (phosphoribosylaminoimidazolesuccinocarboxamide synthase)
- ade8 (adenylosuccinate lyase Ade8)
- alm1 (nucleoporin Alm1)
- alp4 (gamma tubulin complex GCP2 subunit Alp4)
- alp6 (gamma tubulin complex GCP3 subunit Alp6)
- alp7 (kinetochore-associated protein Alp7)
- ams2 (GATA-type transcription factor Ams2)
- apq12 (nuclear membrane organization protein Apq12)
- ase1 (antiparallel microtubule cross-linking factor Ase1)
- ask1 (DASH complex subunit Ask1)
- bir1 (survivin Bir1)
- bqt4 (integral nuclear inner membrane protein Bqt4)
- brr6 (nuclear envelope protein Brr6/Brl1)
- byr4 (two-component GAP Byr4)
- cbf11 (DNA-binding transcription factor, CBF1/Su(H)/LAG-1 family Cbf11)
- cdc25 (protein tyrosine phosphatase Cdc25)
- cdc31 (centrin)
- cdc6 (DNA-directed DNA polymerase delta Cdc6)
- cnp1 (centromere-specific histone H3 CENP-A)
- crm1 (karyopherin/importin beta family nuclear export signal receptor Crm1)
- cut11 (spindle pole body docking protein Cut11)
- cut12 (protein Cut12)
- cut2 (securin cut2)
- cut3 (condensin complex SMC subunit Smc4)
- cut6 (acetyl-CoA/biotin carboxylase)
- cut7 (kinesin-5 family plus-end directed microtubule motor, bimC subfamily Cut7)
- dbs2 (protein Dbs2)
- ddb1 (protein Ddb1)
- drc1 (DNA replication preinitiation complex assembly protein)
- dss1 (proteasome regulatory particle lid subunit Dss1)
- edc1 (protein Edc1)
- fas2 (fatty acid synthase alpha subunit Fas2)
- fin1 (NIMA-like serine/threonine protein kinase Fin1)
- fkh2 (DNA-binding forkhead transcription factor Fkh2)
- hrp1 (CENP-A chaperone, CHD family Hrp1)
- hsk1 (Dbf4(Dfp1)-dependent protein kinase Hsk1)
- hst4 (histone deacetylase, Sirtuin family, NAD-dependent Hst4)
- ima1 (inner nuclear membrane protein Ima1)
- klp6 (kinesin-8 family plus-end directed microtubule motor Klp6)
- kms2 (protein Kms2)
- lem2 (LEM domain nuclear inner membrane protein Heh1/Lem2)
- les1 (nuclear bridge Ish domain protein Les1)
- man1 (LEM domain-containing protein Man1)
- mcl1 (DNA polymerase alpha accessory factor Mcl1)
- mhf1 (protein mhf1)
- mis12 (MIS12/MIND complex Mis12)
- mis14 (MIS12/MIND complex Mis14/Nsl1)
- mis15 (kinetochore protein Mis15)
- mis16 (histone H4 chaperone, CENP-A recruiting complex CENP-A chaperone Mis16)
- mis17 (kinetochore protein Mis17)
- mis18 (kinetochore protein Mis18)
- mis19 (protein Mis19)
- mis6 (centromere connector protein mis6)
- mog1 (Ran GTPase-binding protein Mog1)
- msd1 (microtubule-anchoring factor Msd1)
- mto1 (gamma tubulin complex linker Mto1)
- nda2 (tubulin alpha 1)
- nda3 (beta-1 tubulin)
- nem2 (protein phosphatase regulator Nem2)
- nnf1 (MIS12/MIND complex subunit Nnf1)
- nse1 (Smc5-6 complex ubiquitin-protein ligase E3 subunit Nse1)
- nse2 (Smc5-6 complex non-SMC SUMO ligase subunit Nse2)
- nse3 (Smc5-6 complex non-SMC MAGE family subunit Nse3)
- nup189 (nucleoporin Nup98 and Nup96)
- pds5 (sister chromatid cohesion factor Pds5)
- pim1 (RCC1 family Ran GEF)
- pkl1 (kinesin-14 family minus-end directed microtubule motor Pkl1)
- plb1 (lysophospholipase 1)
- plo1 (Polo kinase Plo1)
- pmm1 (phosphomannomutase Pmm1)
- ppc89 (protein Ppc89)
- ppr10 (protein Ppr10)
- ppr3 (PPR repeat-containing protein Ppr3)
- ppr4 (translation regulator Ppr4)
- ppr6 (PPR-repeat protein ppr6)
- prp16 (ATP-dependent RNA helicase Prp16)
- psf2 (GINS complex subunit Psf2)
- ptp4 (phosphatidate cytidylyltransferase Ptp4)
- rad3 (ATR checkpoint kinase Rad3)
- rad4 (BRCT domain protein Rad4)
- rbm10 (RNA-binding protein)
- rst2 (DNA-binding transcription factor, glucose starvation sensing, Rst2)
- rtn1 (reticulon Rtn1)
- rum1 (CDK inhibitor Rum1)
- sar1 (Arf family GTPase SAR1)
- sbp1 (Ran GTPase-binding protein Sbp1)
- sec31 (COPII-coated vesicle-associated protein Sec31)
- skb15 (p21-activated protein kinase inhibitor Skb15)
- skp1 (SCF ubiquitin ligase complex subunit Skp1)
- smc5 (Smc5-6 complex SMC P-loop ATPase subunit Smc5)
- spg1 (GTPase Spg1)
- tgs1 (RNA methyltransferase Tgs1)
- top3 (DNA topoisomerase III)
- tts1 (tetra-spanning protein 1)
- vps4 (AAA family ATPase Vps4)
- wee1 (protein kinase Wee1)

Identifier: FYPO:0000062
Synonyms: deformed nucleus during vegetative growth; nuclear morphology defects during vegetative growth
Parent terms: is a abnormal subcellular component during vegetative growth; is a abnormal nuclear morphology
Child terms with annotated genes: enlarged nucleus during vegetative growth (16); small nucleus (2); abnormal nuclear envelope morphology during vegetative growth (37); elongated nucleus during vegetative growth (5); constricted nucleus (2); fragmented nucleus during vegetative growth (26); inviable after spore germination, without cell division, elongated cell with abnormal nuclear morphology (1); large and small daughter nuclei (26)
